# ammonia-lyase activity

Organism: Aspergillus nidulans FGSC A4
Source: Gene Ontology annotations
Aspect: molecular function
Evidence codes: IBA biological aspect of ancestor; IEA electronic annotation

Catalysis of the release of ammonia by the cleavage of a carbon-nitrogen bond or the reverse reaction with ammonia as a substrate.

Genes annotated directly (2):
- ANIA_03897 (aromatic amino acid ammonia-lyase): enables, IBA; IEA
- ANIA_06075 (uncharacterized protein): enables, IBA; IEA

Further genes annotated to more specific terms (5):
ANIA_04217, ANIA_03866, ANIA_02525, ANIA_03830, ANIA_07140

Identifier: GO:0016841
Parent terms: is a carbon-nitrogen lyase activity
Child terms with annotated genes: L-serine ammonia-lyase activity (3); histidine ammonia-lyase activity (2); threonine deaminase activity (3); D-serine ammonia-lyase activity (2)
